response to oxidative stress
Mus musculus, miEAA, miRPathDB GO Biological process mature

microRNAs (6):
mmu-miR-142a-5p, mmu-miR-151-5p, mmu-miR-1936, mmu-miR-3074-2-3p, mmu-miR-5110, mmu-miR-697
